Gene set: COR-L23
Species: Homo sapiens
Database: Enrichr library DepMap WG CRISPR Screens Sanger CellLines 2019
Set type: genes whose CRISPR knockout reduces the fitness of a cancer cell line
Resource: https://depmap.org/

Genes (411):
FOXM1, ZCRB1, ZC3H18, ZNF730, CYTH1, RTEL1, CTC1, GPI, DNLZ, NUP35, CMC1, NDOR1, FAM204A, GLRX, INTS5, NSMCE3, TAF1D, ARHGAP29, RNF168, GTF3C3, PITRM1, NOC3L, SMG7, NUP42, MAPK1,
MMS19, METAP1, FKBPL, MRPS18C, MZF1, MRPL57, H3C15, FOSL1, POLR1E, ORC3, PPIB, RNASEK, INS, KTI12, VPS16, RIC1, RTCB, SUZ12, PSMD8, DUSP4, TIMM23, KNTC1, PAPOLA, PGAM1, CMC4,
ANXA8L1, VHL, ANKRD65, CCNL1, MTRR, POTEE, UROS, TRA2B, FAIM, ARMC1, MIPOL1, NPHP3, SIGLEC11, PSMG1, WDR55, PPP3R1, ENO1, CDK4, TUBB8, LGALS9, IGF1R, DDX51, EMC1, METTL18, SHCBP1,
MRPL35, GID8, RNF103-CHMP3, BOLA3, SRP14, VCX2, HSCB, COG1, MRPL28, NOC4L, RRAGA, GYPE, CALM2, PARL, GFPT1, AIRIM, CCNB1, RGS13, DDX3X, FAM120A2P, ARPC2, ATP5MGL, BLZF1, PAF1, PPIL1,
IMPDH2, CTPS1, SUGT1, CERS5, GPHRB, EIF1AY, CTU1, OMG, NHLRC2, DROSHA, CNOT1, TSLIG3B, SOX9, HNRNPM, ACIN1, DCTN4, SNAP23, NDC1, DEFB114, ACO2, MAP2K4, CDIPT, PDIK1L, CNTNAP3B, FEN1,
MYH9, CDK8, ARL5B, TELO2, POU5F1, BCAP31, POC1B-GALNT4, PLA2G4B, BRD8, SDHD, TMSB15A, EMC7, VPS26A, ATM, HSP90AA1, ACAD9, ETFRF1, COP1, TRPM7, MYL12A, BEX4, ISCA1, NANP, UTP23, PIK3CA,
FTSJ3, PSG2, ASPM, EIF4H, TRAIP, OSBP, RGPD4, BRMS1, MIS18BP1, RPAIN, WNK1, POLR1D, POLRMT, DHPS, ADGRG4, RPN1, RWDD4, CBFB, TIMMDC1, TBL1XR1, MYBL2, ADAT3, NDFIP2, MRPL44, TRMT10A,
LAMTOR2, CNOT9, BTF3, ERCC6-PGBD3, MBTPS2, RPL29, SCAP, RRAGC, TMEM258, SLMAP, MAEA, NKAPD1, OGDH, SUMO1, GLRX5, RBM33, BCAP29, NOLC1, CNGA1, EXOC2, WDR7, DPPA3, MRPL45, CYCS, MAU2,
NHERF4, FH, MBTPS1, PLEKHF2, SCGB1C1, ATL2, EMC3, PIN4, ATP2B4, LAGE3, HSFY1, PPP2R3C, IDH3A, BBS5, CPSF4, MIS18A, ME1, MRPL43, BRMS1L, GTF3C4, RPRD1B, PA2G4, ATP5PO, OCIAD1, H2BC5,
CTAGE9, VMA12, ORC5, LYRM7, STXBP3, TFAM, ANAPC15, GTF3C5, AMD1, ALAD, TFDP1, ALG13, CSTF1, UBA3, BAG4, SEC11C, STAMBP, YARS2, ACBD7, ZNF626, TRIP13, TEAD4, MCTS1, URM1, POLR2M,
ACTR1A, NDUFA11, UBE2H, RAD9A, MRPS27, MED29, GTF2H2, VPS35, DNAJC30, KRT83, HEPN1, UPK3BL1, NDUFB1, MED12, ZMAT2, VTI1B, VEZF1, IDI1, NSMCE4A, RBM7, RAB6A, OTUD4, DYNLL1, DCUN1D1, H2BC18,
OXA1L, CSTA, IQCB1, TACC3, DNMT1, PALS2, NUP58, UAP1, LRATD2, HSP90B1, CERS3, DNAJC11, ASCC1, FBXO42, NDUFA9, BMP5, KRTAP5-8, NMT1, FDPS, LLPH, GSK3B, STX4, PPP4R2, CCNC, APOBEC4,
KRT8, CD3D, SDHB, TUFM, BIRC2, NKAIN2, CFAP20, KRT81, ZNF790, MRPL48, SPRR2G, EAPP, ARL1, CCDC38, VPS29, PHGR1, XRN1, H2AC19, CFLAR, NASP, ZNF814, PARS2, COASY, VRK1, RBSN,
ZNF559, PRB1, NDUFAB1, FAR2, ELP5, RGP1, PIK3R4, BRPF1, VMA22, YTHDF2, TAF1L, EFR3A, MPHOSPH8, KLRF2, LUC7L2, RPN2, SUPT4H1, MCPH1, ZNF587, RASSF8, KRTAP9-2, DOHH, RBBP7, HIGD1A, CKS2,
YPEL5, PTPA, ANKRD49, VPS53, MED24, MRPL10, PDSS1, AASDHPPT, MT1B, MRPL17, EXOC5, ATP5PB, GNB1L, ODF1, FDXR, NAA35, MTRF1L, CMC2, MUC20, GPR34, SLC16A1, MTCH2, ING3, CENPH, RBL1,
C12orf75, NDUFB10, USP36, LAMB4, DNAI7, RAB7A, INTS12, KRTAP4-8, HGS, KRAS, REP15, KRTAP4-7, YEATS4, ZNF148, PARP11, LCMT1, ARFRP1, JMJD6, TBCE, LSM10, MARS2, ZRSR2, TIPRL, RTRAF, CLASRP,
DYM, CAB39, NACA, UROD, OIP5, ARHGAP11A, PTMA, TPRKB, TIPARP, LARP4, DNAAF10
